# cytoplasmic microtubule

Organism: Aspergillus nidulans FGSC A4
Source: Gene Ontology annotations
Aspect: cellular component
Evidence codes: IBA biological aspect of ancestor; IDA direct assay; IEA electronic annotation; IMP mutant phenotype

Any microtubule in the cytoplasm of a cell.

Genes annotated directly (11):
- uncA (kinesin-3 motor protein uncA): located in, IDA PMID:19037104
- stu1: is active in, IBA
- alpA (protein alpA): located in, IDA PMID:17237365; IEA
- nudA (dynein heavy chain): is active in, IBA
- klpA: is active in, IEA
- nudG (dynein light chain nudG): located in, IEA
- kipA (protein kipA): located in, IDA PMID:15563609; IDA PMID:18003978; IDA PMID:19037104; IMP PMID:15563609
- eb1 (microtubule-binding protein BIM1): is active in, IBA
- kipB (kinesin family protein kipB): located in, IDA PMID:15189985
- benA: located in, IMP PMID:7018696
- tubA: located in, IDA PMID:21807107

Identifier: GO:0005881
Parent terms: is a microtubule; part of cytoplasm
Child terms with annotated genes: astral microtubule (2); cortical microtubule (1)
